DGIdb Drug Targets 2026
Organism: Homo sapiens
Source: Harmonizome
Sets of proteins targeted by drugs by data aggregation

## SKF-76783
Genes: DRD5, DRD1

## JNJ-42226314
Genes: MGLL

## ND7001
Genes: PDE2A

## ABT-639
Genes: CACNA1H, CACNA1I, CACNA1G

## OXICONAZOLE NITRATE
Genes: CYP3A4

## ANX-042
Genes: NPR3

## NICOTINE BITARTRATE
Genes: EHMT2

## PIRITREXIM
Genes: DHFR

## GALANIN(1-16) (RAT/MOUSE/PIG)
Genes: GALR3, GALR1, GALR2

## [125I]PRRP-20 (HUMAN)
Genes: PRLHR

## COMPOUND 18J [PMID: 35446588]
Genes: EGFR

## TETRALIN_UREA ANALOGUE (7O)
Genes: MCHR1

## NABILONE
Genes: CNR2, CNR1

## FLUVOXAMINE MALEATE
Genes: SLC6A4

## JAK3 INHIBITOR VI
Genes: LRRK2

## [D-PHE6]BOMBESIN(6-13)PROPYLAMIDE
Genes: GRPR

## SPAG11B (61-103)
Genes: GPR55

## 5-(2-PHENYLPYRAZOLO[1,5-A]PYRIDIN-3-YL)-1H-PYRAZOLO[3,4-C]PYRIDAZIN-3-AMINE
Genes: MAPK3, MAPK1

## BIM 23027
Genes: SSTR2

## BOVINE CARTILAGE
Genes: PLG, TGFB1

## PEFLOXACIN
Genes: IFNG, CCL18, IL2, TOP2A

## BENZQUINAMIDE HYDROCHLORIDE
Genes: DRD2

## ANNAMYCIN LIPOSOMAL
Genes: TOP2A

## LEVOMEPROMAZINE MALEATE
Genes: IDH1

## 2-TERT-BUTYL-9-FLUORO-1,6-DIHYDROBENZO[H]IMIDAZO[4,5-F]ISOQUINOLIN-7-ONE
Genes: CRLF2, CSF3R, TYK2, JAK3, JAK2

## [18F]ALTANSERIN
Genes: HTR2A

## SUMATRIPTAN SUCCINATE
Genes: HTR1D, HTR1B

## ACETAMINOPHEN/TRAMADOL
Genes: OPRM1, G6PD

## CHLOROPYRAMINE
Genes: CYP2C19, CYP2D6

## DIMETHISTERONE ANHYDROUS
Genes: NFE2L2

